Gene set: OS-RC-2
Species: Homo sapiens
Database: Enrichr library DepMap CRISPR GeneDependency CellLines 2023
Set type: genes whose CRISPR knockout reduces the fitness of a cancer cell line
Resource: https://depmap.org/

Genes (206):
SMPD4, CARD10, MDM2, E2F1, IMMT, TADA2A, NDUFV1, PEX1, PRUNE1, LRRC37A3, ADNP, HSD17B4, ALX3, CDK6, NUPR2, SEPHS2, TTYH2, RSAD1, SSBP3, ARID1A, PAX8, WDR59, JAZF1, SPTSSA, HEATR3,
ATP5MC1, ASH2L, SLC25A5, AHCYL1, RPP25L, MEAF6, LIN54, GATAD2A, DLST, PPIAL4G, H3-3B, SLC3A2, LST1, TAS2R46, KCTD10, NAMPT, CNN2, SEPSECS, VCF2, UNC50, SCRN2, ADSS2, TKT, DET1, GNB2,
IMPDH2, FKBP1A, ATXN10, CLK2, CAMLG, FERMT2, KIF14, ZDHHC11, PFAS, VPS4A, MAPKAP1, NASP, CCDC43, UBR5, MTHFD1, YEATS2, PNISR, RFC1, PARD6B, CCS, KIF18B, TOR2A, TRAPPC13, ITGAV, PRRC2A,
GART, NUP35, TM2D1, HMGN1, DDA1, TACC3, MLX, LRRC37A2, FAF2, UFL1, UQCRQ, KLHL11, USP17L13, OR6C6, PSTK, GCSH, RICTOR, CRYGD, WDR73, AK2, KMT2D, MKRN1, PTK2, SELENOH, MMACHC,
GOLGA8N, POTEM, MGAT1, BRCA1, MRPS15, POC1A, METTL17, H2AC8, COIL, INTS14, COG4, OR4K1, TSPYL5, SNRNP48, SLC39A10, ZFP36L1, POT1, COQ2, REV3L, GJA3, PIK3CB, TRIM28, MT2A, FOXM1, HJV,
IPPK, TNPO1, SLC7A5, TOX4, TCERG1, TDP2, IP6K2, HNRNPA1L2, EEFSEC, RRAGA, C1QTNF4, ARHGAP11A, CHTF8, POLR3D, SMARCA4, SLC25A38, ACOX1, BARD1, UFC1, CACNB3, IDH3A, LCE1B, CSDE1, RFK, CAND1,
CYB5R4, HAPSTR1, CERS2, CTAGE9, MIOS, UBE2G2, DDN, CADM4, OR1E2, NDUFB8, EAF1, HSF1, SAP130, H2AC7, TIPRL, PRCC, COP1, LEMD3, MED19, CDH2, MED7, UTP14A, C19orf25, PDCL, MRPL19,
BRAT1, AKR1B15, EPAS1, RANBP3, SPATA31A7, NME2, RRAGC, CDC25B, KIAA1143, CXCL2, OR4N2, PKN2, USE1, TMEM127, RASA4, PEX6, DERL2, AMY2A, PRDM10, TAF1D, TPRKB, UBALD1, SIGLEC11, UMPS, KLF16,
UFM1, TLN1, FPGS, FBLIM1, UBA5, HNF1B
